positive regulation of extrinsic apoptotic signaling pathway in absence of ligand (GO:2001241)
Rattus norvegicus, miEAA, GO Annotations indirect mature

microRNAs (1):
- rno-miR-200a-3p
